GO term: sinoatrial node cell development
Species: Canis lupus familiaris
Database: Gene Ontology annotations
Description: The process whose specific outcome is the progression of a sinoatrial (SA) node cell over time, from its formation to the mature state. SA node cells are pacemaker cells that are found in the sinoatrial node.
Identifier: GO:0060931
Synonyms: SA node cell development; SAN cell development
Parent terms: is a cardiac pacemaker cell development; part of sinoatrial node cell differentiation
Aspect: biological process
Evidence codes: IEA electronic annotation

Genes annotated directly (2):
- ISL1 (ISL LIM homeobox 1): involved in, IEA
- SHOX2 (SHOX homeobox 2): involved in, IEA
